Set: SPRYD3
Species: Homo sapiens
Database: Harmonizome dataset Pathway Commons Protein-Protein Interactions
Description: SPRY domain containing 3.  (NCBI Entrez Gene Database, 84926)
Link: http://www.ncbi.nlm.nih.gov/gene/84926
Set type: interacting protein
Association: protein-protein associations from low-throughput or high-throughput protein-protein interaction data
Measurement: association by data aggregation

Genes (45):
AMOT, ATAD3B, BUB3, CDC27, CS, EIF4B, FARSA, FBXO45, GIGYF2, GTSE1, IVNS1ABP, KCTD6, KEAP1, KIAA0930, MPHOSPH9, MRE11, MYCBP2, MYO6, NET1, NUP153, OSBPL10, OSBPL9, OTUD1, PGAM5, PKN2,
POLR1A, POLR1B, POLR1C, POLR2E, RAD50, RAE1, SEC61A1, SIPA1L1, SSX2IP, TCEAL1, TCEAL2, TCEAL4, TP53, TRIP12, UBC, USP11, USP4, USP7, XIAP, ZNF24
